Organism: Homo sapiens
Source: Harmonizome dataset GeneRIF Biological Term Annotations
Set type: biological term
Association: gene-biological term associations from literature-supported statements describing functions of genes
Measurement: association by literature curation

Genes (103):
- GADD45A (growth arrest and DNA damage inducible alpha)
- TP53 (tumor protein p53)
- ASF1A (anti-silencing function 1A histone chaperone)
- ING1 (inhibitor of growth family member 1)
- HIRA (histone cell cycle regulator)
- EGFR (epidermal growth factor receptor)
- CAV1 (caveolin 1)
- KDM5A (lysine demethylase 5A)
- MTOR (mechanistic target of rapamycin kinase)
- CDKN1C (cyclin dependent kinase inhibitor 1C)
- STAT3 (signal transducer and activator of transcription 3)
- TEAD4 (TEA domain transcription factor 4)
- CCND1 (cyclin D1)
- MSH2 (mutS homolog 2)
- CDKN1B (cyclin dependent kinase inhibitor 1B)
- HSPA8 (heat shock protein family A (Hsp70) member 8)
- FAS (Fas cell surface death receptor)
- CAVIN1 (caveolae associated protein 1)
- NOX4 (NADPH oxidase 4)
- CDKN2A (cyclin dependent kinase inhibitor 2A)
- MAPK14 (mitogen-activated protein kinase 14)
- TEAD1 (TEA domain transcription factor 1)
- IL20 (interleukin 20)
- CABIN1 (calcineurin binding protein 1)
- TERT (telomerase reverse transcriptase)
- GSN (gelsolin)
- WRN (WRN RecQ like helicase)
- PRKCD (protein kinase C delta)
- RAN (RAN, member RAS oncogene family)
- PRKAB1 (protein kinase AMP-activated non-catalytic subunit beta 1)
- NPM1 (nucleophosmin 1)
- PTK2 (protein tyrosine kinase 2)
- IGF2 (insulin like growth factor 2)
- RRM2B (ribonucleotide reductase regulatory TP53 inducible subunit M2B)
- IGFBP7 (insulin like growth factor binding protein 7)
- BMI1 (BMI1 proto-oncogene, polycomb ring finger)
- CRTC1 (CREB regulated transcription coactivator 1)
- TEAD3 (TEA domain transcription factor 3)
- CCL2 (C-C motif chemokine ligand 2)
- SLC4A1 (solute carrier family 4 member 1 (Diego blood group))
- XPO6 (exportin 6)
- IGFBP3 (insulin like growth factor binding protein 3)
- WFDC1 (WAP four-disulfide core domain 1)
- MIR146A (microRNA 146a)
- AKAP12 (A-kinase anchoring protein 12)
- LMNA (lamin A/C)
- MIR152 (microRNA 152)
- UBN1 (ubinuclein 1)
- GSK3B (glycogen synthase kinase 3 beta)
- EPHA2 (EPH receptor A2)
- IL10 (interleukin 10)
- PINK1 (PTEN induced kinase 1)
- MVP (major vault protein)
- FCGR3A (Fc gamma receptor IIIa)
- IGF1R (insulin like growth factor 1 receptor)
- AR (androgen receptor)
- STAT1 (signal transducer and activator of transcription 1)
- KL (klotho)
- LMNB1 (lamin B1)
- SRC (SRC proto-oncogene, non-receptor tyrosine kinase)
- SKP2 (S-phase kinase associated protein 2)
- BCL2 (BCL2 apoptosis regulator)
- NUTF2 (nuclear transport factor 2)
- BCL2L1 (BCL2 like 1)
- SEN6A
- DNM1L (dynamin 1L)
- CCR2 (C-C motif chemokine receptor 2)
- SRF (serum response factor)
- PPM1D (protein phosphatase, Mg2+/Mn2+ dependent 1D)
- IL24 (interleukin 24)
- PSAP (prosaposin)
- HLA-DRB1 (major histocompatibility complex, class II, DR beta 1)
- MIR93 (microRNA 93)
- XRCC6 (X-ray repair cross complementing 6)
- PTEN (phosphatase and tensin homolog)
- HAVCR2 (hepatitis A virus cellular receptor 2)
- CX3CL1 (C-X3-C motif chemokine ligand 1)
- HSPD1 (heat shock protein family D (Hsp60) member 1)
- VEGFA (vascular endothelial growth factor A)
- S1PR2 (sphingosine-1-phosphate receptor 2)
- TXN (thioredoxin)
- FABP5 (fatty acid binding protein 5)
- VCAM1 (vascular cell adhesion molecule 1)
- CDH1 (cadherin 1)
- HELLS (helicase, lymphoid specific)
- BTG2 (BTG anti-proliferation factor 2)
- FIS1 (fission, mitochondrial 1)
- CDKN1A (cyclin dependent kinase inhibitor 1A)
- APP (amyloid beta precursor protein)
- MYC (MYC proto-oncogene, bHLH transcription factor)
- PDCD4 (programmed cell death 4)
- PML (PML nuclear body scaffold)
- ADAM17 (ADAM metallopeptidase domain 17)
- IL6 (interleukin 6)
- YAP1 (Yes1 associated transcriptional regulator)
- ZMPSTE24 (zinc metallopeptidase STE24)
- E2F1 (E2F transcription factor 1)
- JAK1 (Janus kinase 1)
- CD44 (CD44 molecule (IN blood group))
- PTGS2 (prostaglandin-endoperoxide synthase 2)
- KDM5B (lysine demethylase 5B)
- RB1 (RB transcriptional corepressor 1)
- SIRT1 (sirtuin 1)

Gene list: senescent
